regulation of heart morphogenesis
Homo sapiens, Harmonizome dataset GO Biological Process Annotations 2025

Any process that modulates the frequency, rate or extent of heart morphogenesis. (Gene Ontology, GO_2000826)

Link: http://amigo.geneontology.org/amigo/term/GO:2000826
Set type: biological process
Association: gene-biological process associations from curated gene annotations
Measurement: association by literature curation

Genes (9):
- ROBO1 (roundabout guidance receptor 1)
- MESP1 (mesoderm posterior bHLH transcription factor 1)
- ROBO2 (roundabout guidance receptor 2)
- BMP4 (bone morphogenetic protein 4)
- BMP2 (bone morphogenetic protein 2)
- SMOX (spermine oxidase)
- DKK1 (dickkopf Wnt signaling pathway inhibitor 1)
- GATA5 (GATA binding protein 5)
- POU5F1 (POU class 5 homeobox 1)
